GO term: mitochondrial matrix
Species: Bos taurus
Database: Gene Ontology annotations
Description: The gel-like material, with considerable fine structure, that lies in the matrix space, or lumen, of a mitochondrion. It contains the enzymes of the tricarboxylic acid cycle and, in some organisms, the enzymes concerned with fatty acid oxidation.
Identifier: GO:0005759
Synonyms: mitochondrial lumen
Parent terms: is a intracellular organelle lumen; part of mitochondrion
Child terms with annotated genes: PAM complex, Tim23 associated import motor (6); gamma DNA polymerase complex (2); mitochondrial ribosome (82); mitochondrial endopeptidase Clp complex (1); mitochondrial fatty acid beta-oxidation multienzyme complex (2); mitochondrial processing peptidase complex (3); mitochondrial pyruvate dehydrogenase (lipoamide) phosphatase complex (2); mitochondrial nucleoid (34)
Aspect: cellular component
Evidence codes: EXP inferred from experiment; IBA biological aspect of ancestor; IDA direct assay; IEA electronic annotation; ISS sequence or structural similarity; TAS traceable author statement

Genes annotated directly (34):
- LONP1 (lon peptidase 1, mitochondrial): located in, IDA PMID:12198491; IEA | is active in, IBA
- GADD45GIP1 (GADD45G interacting protein 1): located in, TAS
- DBT (dihydrolipoamide branched chain transacylase E2): is active in, IDA PMID:283398 | located in, IEA
- ANGEL2 (angel homolog 2): is active in, IEA; IBA | located in, ISS; IEA
- MTG1 (mitochondrial ribosome associated GTPase 1): located in, ISS
- C1QBP (complement C1q binding protein): is active in, IBA | located in, IEA; ISS | part of, IEA
- FASTKD2 (FAST kinase domains 2): is active in, IBA; IEA | located in, IEA
- AK3 (adenylate kinase 3): is active in, IBA | located in, EXP PMID:6088234; IEA
- LOC132345077 (G2/mitotic-specific cyclin-B1-like): colocalizes with, IBA
- MTIF2 (mitochondrial translational initiation factor 2): located in, TAS; IEA
- ACADS (acyl-CoA dehydrogenase short chain): located in, IDA PMID:6712627; IEA
- SIRT4 (sirtuin 4): is active in, IBA | located in, IDA PMID:16959573; ISS; IEA
- AK4 (adenylate kinase 4): is active in, IBA | located in, IEA; ISS
- TSFM (Ts translation elongation factor, mitochondrial): located in, TAS; IEA
- PRDX3 (peroxiredoxin 3): located in, EXP PMID:8089078; IEA
- RIDA (reactive intermediate imine deaminase A homolog): located in, ISS
- NDUFAB1 (NADH:ubiquinone oxidoreductase subunit AB1): located in, IDA PMID:16109413
- BCKDHA (branched chain keto acid dehydrogenase E1 subunit alpha): located in, IEA | is active in, IDA PMID:283398
- SIRT5 (sirtuin 5): is active in, IBA | located in, ISS
- SIRT3 (sirtuin 3): located in, IEA | part of, IEA
- NSUN4 (NOP2/Sun RNA methyltransferase 4): is active in, IBA | located in, ISS
- MRPS15 (mitochondrial ribosomal protein S15): located in, EXP PMID:11279123; EXP PMID:11402041; EXP PMID:24799711; IEA; 1 more
- MTFMT (mitochondrial methionyl-tRNA formyltransferase): located in, TAS
- LYRM7 (LYR motif containing 7): located in, IEA | is active in, IBA
- CCNB1 (cyclin B1): colocalizes with, IBA
- BCKDHB (branched chain keto acid dehydrogenase E1 subunit beta): is active in, IDA PMID:2322554 | located in, EXP PMID:283398; IEA
- TUFM (Tu translation elongation factor, mitochondrial): located in, TAS; IEA
- MRPL12 (mitochondrial ribosomal protein L12): located in, EXP PMID:10600119; ISS; IEA
- ALKBH7 (alkB homolog 7): located in, IEA; ISS | part of, IEA
- METTL15 (methyltransferase like 15): is active in, IBA; IEA | located in, ISS; IEA
- FOXO3 (forkhead box O3): colocalizes with, IBA; IEA
- MTIF3 (mitochondrial translational initiation factor 3): located in, TAS
- FPGS (folylpolyglutamate synthase): located in, IEA | is active in, IEA
- BDH1 (3-hydroxybutyrate dehydrogenase 1): located in, EXP PMID:718894; IEA

Genes annotated directly: located in, IEA (86):
A0A3Q1LRT3, A0A3Q1LS03, A0AAA9S9L4, A0AAA9SJ06, AADAT, ACADL, ACADSB, ACOT11, ACSS1, ADHFE1, ALAS1, ALAS2, ALDH1B1, ALDH2, ALDH4A1, ATXN3, BCKDK, COASY, COQ5, DNAJA3, EARS2, ECHS1, ECI1, ETHE1, FABP3,
G5E6K1, GFM1, GFM2, GLUD1, GLYCTK, GOT2, GRPEL1, GRSF1, GTPBP10, GUF1, HADH, HAX1, HSD17B8, IARS2, LARS2, LOC615521, LRPPRC, LRRK2, MARS2, MCAT, MCCC1, MIPEP, MRM1, MTERF3, MTG2,
MTHFD2L, NDUFA10, NDUFA9, NDUFAF8, NFS1, NME4, NME6, NUBPL, OGDHL, PAM16, PARK7, PARS2, PCCA, PDHX, PDK1, PDK2, PDK3, PNPT1, POLG, POLG2, POLRMT, PPTC7, PRORP, SARS2, SDHAF2,
SOD2, SUCLA2, SUPV3L1, TFAM, TIMM44, TMLHE, TOP3A, TRUB2, TST, XRCC3, YARS2

Genes annotated directly: is active in, IEA | located in, IEA; ISS (4):
- DLST (dihydrolipoamide S-succinyltransferase)
- OAT (ornithine aminotransferase)
- RPUSD4 (RNA pseudouridine synthase D4)
- SHMT2 (serine hydroxymethyltransferase 2)

Genes annotated directly: located in, IEA; ISS (10):
STAR, OTC, SDHAF1, ADPRS, PMPCB, METTL17, MMUT, DARS2, RPUSD3, FDX2

Genes annotated directly: is active in, IEA | located in, IEA (13):
MTHFD2, NADK2, PDSS1, NIPSNAP1, MCCC2, ME2, SUCLG2, MRM2, MTHFD1L, DLD, GCDH, FLAD1, ABAT

Genes annotated directly: is active in, IBA; IEA (4):
- PTCD1 (pentatricopeptide repeat domain 1)
- NLN (neurolysin)
- NRDC (nardilysin convertase)
- PCK2 (phosphoenolpyruvate carboxykinase 2, mitochondrial)

Genes annotated directly: is active in, IBA (14):
A0A3Q1MBC6, ACSM4, ANGEL1, BOLA3, FASTK, FASTKD3, FASTKD5, G3N2I6, IBA57, IP6K3, LOC533308, MTERF2, PDE2A, TFB1M

Genes annotated directly: located in, IEA; ISS | is active in, IBA (4):
- ERAL1 (Era like 12S mitochondrial rRNA chaperone 1)
- FASTKD4 (FASTK mitochondrial RNA regulator 4)
- HSPD1 (heat shock protein family D (Hsp60) member 1)
- SPATA18 (spermatogenesis associated 18)

Genes annotated directly: is active in, IEA (14):
AASS ACAT1 ALDH5A1 COQ3 COX10 CPT2 ELAC2 HIBADH ME3 PDSS2 PYCR1 RBFA SDHA TRMT10C

Genes annotated directly: is active in, IEA | located in, ISS; IEA (4):
HSPA9, MDH2, MYG1, RTN4IP1

Genes annotated directly: located in, ISS; IEA (37):
ABHD11, ACADM, ACOT9, BLOC1S1, CBR4, CLPP, DLAT, ETFA, ETFB, FDX1, GRPEL2, HAGH, HMGCL, IVD, MAIP1, MOCS1, MRPL44, NGB, PC, PCCB, PDE12, PDHB, PGK1, PMPCA, PPIF,
PPM1K, PRODH, PYROXD2, RAD51, REXO2, SDHAF3, TEFM, TP53, TRAP1, TTC5, TYMS, YWHAG

Genes annotated directly: is active in, IBA | located in, ISS; IEA (11):
ACSM1, ACSS3, CS, HSPE1, LACTB2, NSUN3, PDHA1, PRIMPOL, TRMT5, UQCC2, WARS2

Genes annotated directly: is active in, IBA | located in, IEA (8):
- ACSM3 (acyl-CoA synthetase medium chain family member 3)
- CLPX (caseinolytic mitochondrial matrix peptidase chaperone subunit X)
- ETFBKMT (electron transfer flavoprotein subunit beta lysine methyltransferase)
- NAGS (N-acetylglutamate synthase)
- PDPR (pyruvate dehydrogenase phosphatase regulatory subunit)
- PITRM1 (pitrilysin metallopeptidase 1)
- SARDH (sarcosine dehydrogenase)
- TFB2M (transcription factor B2, mitochondrial)

Further genes annotated to more specific terms (93):
- A0AAA9TSS4
- A0AAF6YTE4
- A0ABI0NP59
- ACADVL (acyl-CoA dehydrogenase very long chain)
- ATAD3A (ATPase family, AAA domain containing 3A)
- CHCHD1 (coiled-coil-helix-coiled-coil-helix domain containing 1)
- CPS1 (carbamoyl-phosphate synthase 1)
- DAP3 (death associated protein 3)
- DHX30 (DExH-box helicase 30)
- DNA2 (DNA replication helicase/nuclease 2)
- DNAJC19 (DnaJ heat shock protein family (Hsp40) member C19)
- E1BF33
- HADHA (hydroxyacyl-CoA dehydrogenase trifunctional multienzyme complex subunit alpha)
- HADHB (hydroxyacyl-CoA dehydrogenase trifunctional multienzyme complex subunit beta)
- HSD17B10 (hydroxysteroid 17-beta dehydrogenase 10)
- LRRC59 (leucine rich repeat containing 59)
- MRPL1 (mitochondrial ribosomal protein L1)
- MRPL10 (mitochondrial ribosomal protein L10)
- MRPL11 (mitochondrial ribosomal protein L11)
- MRPL13 (mitochondrial ribosomal protein L13)
- MRPL14 (mitochondrial ribosomal protein L14)
- MRPL15 (mitochondrial ribosomal protein L15)
- MRPL16 (mitochondrial ribosomal protein L16)
- MRPL17 (mitochondrial ribosomal protein L17)
- MRPL18 (mitochondrial ribosomal protein L18)
- MRPL19 (mitochondrial ribosomal protein L19)
- MRPL2 (mitochondrial ribosomal protein L2)
- MRPL20 (mitochondrial ribosomal protein L20)
- MRPL21 (mitochondrial ribosomal protein L21)
- MRPL22 (mitochondrial ribosomal protein L22)
- MRPL24 (mitochondrial ribosomal protein L24)
- MRPL27 (mitochondrial ribosomal protein L27)
- MRPL28 (mitochondrial ribosomal protein L28)
- MRPL3 (mitochondrial ribosomal protein L3)
- MRPL30 (mitochondrial ribosomal protein L30)
- MRPL32 (mitochondrial ribosomal protein L32)
- MRPL33 (mitochondrial ribosomal protein L33)
- MRPL34 (mitochondrial ribosomal protein L34)
- MRPL37 (mitochondrial ribosomal protein L37)
- MRPL38 (mitochondrial ribosomal protein L38)
- MRPL39 (mitochondrial ribosomal protein L39)
- MRPL4 (mitochondrial ribosomal protein L4)
- MRPL40 (mitochondrial ribosomal protein L40)
- MRPL41 (mitochondrial ribosomal protein L41)
- MRPL42 (mitochondrial ribosomal protein L42)
- MRPL43 (mitochondrial ribosomal protein L43)
- MRPL45 (mitochondrial ribosomal protein L45)
- MRPL46 (mitochondrial ribosomal protein L46)
- MRPL47 (mitochondrial ribosomal protein L47)
- MRPL48 (mitochondrial ribosomal protein L48)
- MRPL49 (mitochondrial ribosomal protein L49)
- MRPL50 (mitochondrial ribosomal protein L50)
- MRPL51 (mitochondrial ribosomal protein L51)
- MRPL52 (mitochondrial ribosomal protein L52)
- MRPL53 (mitochondrial ribosomal protein L53)
- MRPL54 (mitochondrial ribosomal protein L54)
- MRPL55 (mitochondrial ribosomal protein L55)
- MRPL57 (mitochondrial ribosomal protein L57)
- MRPL58 (mitochondrial ribosomal protein L58)
- MRPL9 (mitochondrial ribosomal protein L9)
- MRPS10 (mitochondrial ribosomal protein S10)
- MRPS11 (mitochondrial ribosomal protein S11)
- MRPS12 (mitochondrial ribosomal protein S12)
- MRPS14 (mitochondrial ribosomal protein S14)
- MRPS16 (mitochondrial ribosomal protein S16)
- MRPS17 (mitochondrial ribosomal protein S17)
- MRPS18A (mitochondrial ribosomal protein S18A)
- MRPS18B (mitochondrial ribosomal protein S18B)
- MRPS18C (mitochondrial ribosomal protein S18C)
- MRPS2 (mitochondrial ribosomal protein S2)
- MRPS21 (mitochondrial ribosomal protein S21)
- MRPS22 (mitochondrial ribosomal protein S22)
- MRPS23 (mitochondrial ribosomal protein S23)
- MRPS24 (mitochondrial ribosomal protein S24)
- MRPS25 (mitochondrial ribosomal protein S25)
- MRPS26 (mitochondrial ribosomal protein S26)
- MRPS27 (mitochondrial ribosomal protein S27)
- MRPS28 (mitochondrial ribosomal protein S28)
- MRPS30 (mitochondrial ribosomal protein S30)
- MRPS31 (mitochondrial ribosomal protein S31)
- MRPS33 (mitochondrial ribosomal protein S33)
- MRPS34 (mitochondrial ribosomal protein S34)
- MRPS35 (mitochondrial ribosomal protein S35)
- MRPS5 (mitochondrial ribosomal protein S5)
- MRPS6 (mitochondrial ribosomal protein S6)
- MRPS7 (mitochondrial ribosomal protein S7)
- MRPS9 (mitochondrial ribosomal protein S9)
- PDP1 (pyruvate dehydrogenase phosphatase catalytic subunit 1)
- POLQ (DNA polymerase theta)
- SSBP1 (single stranded DNA binding protein 1)
- TERT (telomerase reverse transcriptase)
- UQCRC1 (ubiquinol-cytochrome c reductase core protein 1)
- VDAC2 (voltage dependent anion channel 2)
